snRNA 3'-end processing
Homo sapiens, Harmonizome dataset GO Biological Process Annotations 2023

Any process involved in forming the mature 3' end of an snRNA molecule. (Gene Ontology, GO_0034472)

Link: http://amigo.geneontology.org/amigo/term/GO_0034472
Set type: biological process
Association: gene-biological process associations from curated gene annotations
Measurement: association by literature curation

Genes (23):
EXOSC2, EXOSC3, EXOSC4, EXOSC5, EXOSC6, EXOSC7, EXOSC8, EXOSC9, INTS1, INTS12, INTS14, INTS2, INTS5, INTS6, INTS6L, INTS7, INTS8, INTS9, SAGE1, SAGE2P, TOE1, TUT1, USB1
